Organism: Homo sapiens
Source: ChEA3 tissue library, other lower GI
Content: genes co-expressed with the factor in samples of this tissue

Co-expressed genes (300):
TUBA1C, MAZ, POLDIP2, RPS6KB2, SPNS1, PINK1, LLNLF-173C4.1, RCC1L, KRT18P34, ALDH3B1, ATG101, GFER, FDPS, RAB1B, C6orf47, MC1R, E2F4, VPS51, NKX2-2, ABHD16A, RP11-480I12.9, SMIM26, SLC68A1, RP11-1036E20.7, VPS11,
SAA2-SAA4, RP11-231C14.6, NAA60, SH3BP1, AP003419.11, OS9, OVOL1, CCM2L, WDTC1, NSFL1C, IL9R, AC213203.1, TUBAP2, FIGNL2, FBP2, RP11-403P17.5, NEURL4, CHRM1, MALL, OR2U1P, GRIP2, STRIP1, C20orf204, BPHL, XKR7,
CSPG4P13, OR5BA1P, RP11-529I21.2, AGAP13P, HSFY2, AF213884.1, MYH2, PCBP2, PPP2R2D, SERGEF, SULT1A3, TEN1, SERPINA15P, TCL1B, PGAM2, PFN1P3, SPDYE15, RP11-574K11.31, CHFR, PFN1P9, PTMAP2, RP11-343C2.9, NBPF7P, LINC00674, CYP4F23P,
RP11-505K9.4, FOXD3, LY6L, ENPP7P3, CPLX3, ENPP7P7, RP11-481L19.3, KRT89P, RAB44, ANTXRL, TSPEAR, RP11-368M16.7, API5P2, LGALS9B, RBMY2TP, RBMY2EP, HMGN2P47, CEACAM20, RP11-1223D19.2, SDHAP1, NBPF4, VENTXP6, CTXN2, SLC44A3-AS1, PFN1P4,
ANTXRLP1, PHB1P8, RP11-481L19.2, PLA2G15, PPP1R2P1, SPDYE18, SLC25A24P1, AC025263.3, MYH1, R3HDML, OR8B1P, RP11-586K12.13, GREP1, FAM74A3, RP11-454P7.3, NBPF6, LRRC77P, MOXD2P, TRGV4, TRGV3, HNRNPA1P7, FAM187B2P, GS1-600G8.4, ZBTB45P1, PDXDC1,
TRBV27, RP11-474N8.9, MT1CP, RP11-15B24.3, PTMAP4, ST3GAL1P1, RP11-12A20.11, FADS2B, AC096579.13, RP11-157L3.6, ALPP, RP11-141C7.5, NIPA2P1, OR10Y1P, TMEM247, AC005779.2, RP1-172N19.1, BMS1P7, PDPK1, AC073464.7, RP11-69H7.2, FAM25A, RP11-123K3.4, SLC6A21P, SLC25A24P2,
RP11-440I14.4, SKOR1, RP11-536C10.20, MAFA, GPR79P, NME2P1, AC114737.3, LBX2, HCG22, UBE2L3, LILRP2, RP11-741G21.1, HMGN2P20, TRBV11-1, AKR1C8, PFN1P10, TRGV1, LMAN1L, RP11-274B21.12, AC027682.1, RP4-614O4.11, SNX18P2, CYP4F25P, WFIKKN2, CH17-478G19.2,
RP11-84A14.6, RPS9P1, RP3-465N24.5, ACTN3, RP11-690I21.3, LA16C-306E5.2, PDZK1P1, ABCB1, AL365273.1, IGHVII-44-2, MRPL35P3, RP11-98L12.2, TRGV5, AC010642.2, AC243587.1, HMGN2P5, NBPF5P, RPL12P14, BMS1P21, CTD-2134P3.2, RP11-23J9.3, PFN1P6, RP3-370M22.8, GLUD1P6, RP11-403I13.9,
OVCA2, ZBTB32, RP11-6L6.2, TMEM238L, RP11-508N22.9, FAM27B, RP11-96L14.7, RP11-763B22.3, PDXDC2P, RP11-392E22.5, RP11-141C7.2, ATXN3L, AC007228.8, SMIM10L2B, C5orf67, PKD1L3, RP11-77K12.5, RP5-1059H15.1, CPSF1P1, MYADML2, FAM25G, CTC-479C5.6, HNRNPA1P9, TLX1, AC130709.1,
PAGE5, FAM86FP, AP005242.1, XX-FW81066F1.2, SULT1A1, AC090958.5, RP11-495P10.9, IGHE, RP11-58C22.1, RP11-23J9.6, RP11-250H24.2, UBE2L2, NTF3, RP11-193F5.4, RFPL1, RP11-345F18.1, RP11-403I13.4, BRI3BP, RP11-179A10.3, RP5-875O13.6, CYP4A26P, ENPP7P1, RP5-937E21.8, CTC-295J13.3, MGAM2,
PRAC2, ACR, LAT, KRTAP5-2, RP5-875O13.7, PPP1R9B, GS1-259H13.13, RP11-214K3.25, TRPM5, RPL23AP51, CTD-2012B7.1, RP11-100G15.12, RP11-478C6.2, OR2AT1P, RP11-17M15.2, RP4-803A2.2, RP1-37E16.12, HMGN2P27, RP11-64D22.5, RITA1, AC092573.2, HNRNPA1P33, IDSP1, GCSHP3, BP-2171C21.2,
FADD, MRPS6P2, NBPF22P, RP11-402G3.5, PMM2, RP11-433C9.3, AL450992.6, DNMT3L, RFPL2, ENPP7P2, MED28P7, RPL23AP18, AC073135.8, CICP6, OR5BT1P, SIGLEC6, RPL23AP1, CTC-250P20.2, RP11-885B4.2, HMGN2P35, RP11-34H11.3, CTD-2547E10.6, HMGN2P28, SPTLC1P1, IMPA1P1

Transcription factor: ZBED1 (zinc finger BED-type containing 1)
